Zaf1 (ZAD and Architectural Function 1)
Drosophila melanogaster, ChIP-Atlas target genes

Method: ChIP-seq peaks within 1 kb of the transcription start site, averaged over public experiments; at most 1,000 genes are listed

Genes ranked by mean peak score (93):
c12.2 c12.1 tun CG8249 ORY CG42806 mad2 CG8611 Atox1 MEP-1 CG42245 alien Try29F CG18661 CG17724 CG33632 C15 CG4627 AQP TBPH CG8950 Mov10 stl CycB CG42446
CG17931 DCTN4-p62 Jra Epg5 p53 Tango5 cal1 Naa35 raskol RIC-3 Sou CG6420 CG14244 Iswi CG33672 Mvk Nrg CG43799 scf Sap47 CG17746 CG9107 MetRS-m grnd CG10283
AMPKalpha U2A Lrpprc2 CG14787 Bet5 bin3 Ttc7 pyd Pop2 CG6928 Mad rdgBbeta Gs1 CG3164 CG17698 CG43711 chrb raw Cp38 Fancm mRpL30 HLH4C CG31021 CG2246 Plc21C
Pvr Trc8 CG9331 CG10565 CG18131 mask l(1)G0320 RpS28b RpS21 CG31886 CG3104 Hsp70Bbb RpL34b CG8132 Hsp70Bb lic hep ZIPIC
